atpaf1
Homo sapiens, Harmonizome dataset GeneRIF Biological Term Annotations

ATP synthase mitochondrial F1 complex assembly factor 1. This gene encodes an assembly factor for the F(1) component of the mitochondrial ATP synthase. This protein binds specifically to the F1 beta subunit and is thought to prevent this subunit from forming nonproductive homooligomers during enzyme assembly. Alternatively spliced transcript variants have been identified. [provided by RefSeq, Aug 2011] (NCBI Entrez Gene Database, 64756)

Set type: biological term
Association: gene-biological term associations from literature-supported statements describing functions of genes
Measurement: association by literature curation

Genes (2):
ATPAF1 OGFOD1
